platelet storage pool deficiency
Drosophila melanogaster, Alliance of Genome Resources disease annotations

Disorder characterized by a decrease or lack of platelet dense bodies in which the releasable pool of adenine nucleotides and 5HT are normally stored.

Identifier: DOID:2223
Synonyms: Acquired Storage Pool Disease; dense body defect; Familial Platelet Storage Pool Disease; platelet dense granule deficiency; Platelet granule deficiency disorder; platelet storage pool defect
Parent terms: is a blood platelet disease
Child terms with annotated genes: Hermansky-Pudlak syndrome (21)
Evidence codes: IEA electronic annotation

Associated genes (14):
- Rab27 (Rab27): implicated via orthology, IEA based on Rab27a (Mmu), Rab27b (Mmu)
- Zir (Zizimin-related): implicated via orthology, IEA based on Dock7 (Mmu)
- Rab32 (Rab32): implicated via orthology, IEA based on Rab38 (Rno)
- gb (genderblind): implicated via orthology, IEA based on Slc7a11 (Mmu)
- CG14562 (uncharacterized protein): implicated via orthology, IEA based on Hps3 (Mmu)
- HPS4 (Hermansky-Pudlak Syndrome 4): implicated via orthology, IEA based on Hps4 (Mmu)
- rb (ruby): implicated via orthology, IEA based on Ap3b1 (Mmu)
- Pldn (Pallidin): implicated via orthology, IEA based on Bloc1s6 (Mmu)
- Muted (muted): implicated via orthology, IEA based on Bloc1s5 (Mmu)
- mv (mauve): implicated via orthology, IEA based on Lyst (Mmu)
- Dysb (Dysbindin): implicated via orthology, IEA based on Dtnbp1 (Mmu)
- p (pink): implicated via orthology, IEA based on Hps5 (Mmu)
- g (garnet): implicated via orthology, IEA based on Ap3d1 (Mmu)
- HPS1 (Hermansky-Pudlak Syndrome 1): implicated via orthology, IEA based on Hps1 (Mmu)

Further genes annotated to more specific terms (9):
Ccz1 RabGGTa car Blos3 Blos4 CG10681 Blos2 Snapin Blos1
